# EHMT1

Organism: Homo sapiens
Source: miEAA, miRTarBase mature

microRNAs (5):
hsa-miR-1-3p, hsa-miR-125b-5p, hsa-miR-615-3p, hsa-miR-30e-5p, hsa-miR-484
